Organism: Mus musculus
Source: miEAA, GO Annotations indirect mature

microRNAs (2):
mmu-miR-3103-3p, mmu-miR-692

microRNA set: adrenomedullin receptor complex (GO:1903143)
